Structure: P7.papl
Species: Caenorhabditis elegans
Database: Alliance of Genome Resources curated wild-type expression
Description: Left daughter cell of P7.pap, fuses into hermaphrodite vulC syncytium.
Identifier: WBbt:0004447
Parent terms: is a vulval syncytia precursor

Genes expressed here (5):
- mab-5 (Homeobox protein mab-5): (Nematoda Life Stage, immunohistochemistry) PMID:8103754
- nhr-57 (Nuclear hormone receptor family member nhr-57): (Nematoda Life Stage, in situ reporter) PMID:31126994
- perm-5 (PERMeable eggshell): (Nematoda Life Stage, in situ reporter) PMID:11997343
- R12E2.7 (uncharacterized protein): (Nematoda Life Stage, in situ reporter) PMID:11997343
- W05B10.4 (Ras-associating domain-containing protein): (Nematoda Life Stage, in situ reporter) PMID:11997343
